Organism: Mus musculus
Source: MSigDB 2026.2.Mm, Mammalian Phenotype Ontology

Members (5):
Ryr2, Scn1a, Shank3, Kcna1, Trap1

Gene set: MP_DECREASED_PAIRED_PULSE_RATIO
decrease in the ratio of the amplitude of the second response to the first response in central synapses following activation twice in rapid succession
Exact source: MP:0014253
